GO term: tetrahydrofolate biosynthetic process
Species: Danio rerio
Database: Gene Ontology annotations
Description: The chemical reactions and pathways resulting in the formation of tetrahydrofolate, 5,6,7,8-tetrahydrofolic acid, a folate derivative bearing additional hydrogens on the pterin group.
Identifier: GO:0046654
Synonyms: tetrahydrofolate anabolism; tetrahydrofolate biosynthesis; tetrahydrofolate formation; tetrahydrofolate synthesis
Parent terms: is a folic acid-containing compound biosynthetic process; is a tetrahydrofolate metabolic process
Child terms with annotated genes: 10-formyltetrahydrofolate biosynthetic process (1); tetrahydrofolate interconversion (5)
Aspect: biological process
Evidence codes: IBA biological aspect of ancestor; IEA electronic annotation

Genes annotated directly (2):
- gch1 (GTP cyclohydrolase 1): involved in, IEA
- zgc:153031 (zgc:153031): involved in, IEA; IBA

Further genes annotated to more specific terms (5):
- mthfd2l (methylenetetrahydrofolate dehydrogenase (NADP+ dependent) 2 like)
- mthfd1a (methylenetetrahydrofolate dehydrogenase (NADP+ dependent) 1a, methenyltetrahydrofolate cyclohydrolase, formyltetrahydrofolate synthetase)
- mthfr (methylenetetrahydrofolate reductase (NAD(P)H))
- mthfs (5,10-methenyltetrahydrofolate synthetase (5-formyltetrahydrofolate cyclo-ligase))
- mthfd1l (methylenetetrahydrofolate dehydrogenase (NADP+ dependent) 1 like)
